# angiotensinogen

Organism: Homo sapiens
Source: Harmonizome dataset GeneRIF Biological Term Annotations
Set type: biological term
Association: gene-biological term associations from literature-supported statements describing functions of genes
Measurement: association by literature curation

Genes (21):
- NFKB1 (nuclear factor kappa B subunit 1)
- HIF1A (hypoxia inducible factor 1 subunit alpha)
- PPARA (peroxisome proliferator activated receptor alpha)
- EDNRB (endothelin receptor type B)
- ADD1 (adducin 1)
- REN (renin)
- HNF4A (hepatocyte nuclear factor 4 alpha)
- EDN1 (endothelin 1)
- CYP11B2 (cytochrome P450 family 11 subfamily B member 2)
- AGTR1 (angiotensin II receptor type 1)
- HNF1A (HNF1 homeobox A)
- SERPINE1 (serpin family E member 1)
- AGT (angiotensinogen)
- NOS3 (nitric oxide synthase 3)
- CEBPB (CCAAT enhancer binding protein beta)
- JUND (JunD proto-oncogene, AP-1 transcription factor subunit)
- NR0B2 (nuclear receptor subfamily 0 group B member 2)
- ACE (angiotensin I converting enzyme)
- TGFB1 (transforming growth factor beta 1)
- IL1B (interleukin 1 beta)
- IL6 (interleukin 6)
